regulation of SNARE complex assembly (GO:0035542)
Mus musculus, miEAA, GO Annotations indirect mature

microRNAs (15):
mmu-miR-149-5p, mmu-miR-223-3p, mmu-miR-297b-3p, mmu-miR-323-3p, mmu-miR-466a-3p, mmu-miR-466d-3p, mmu-miR-466e-3p, mmu-miR-466n-3p, mmu-miR-467g, mmu-miR-568, mmu-miR-669f-3p, mmu-miR-669m-3p, mmu-miR-703, mmu-miR-760-3p, mmu-miR-7b-5p
